TUG1 (Homo sapiens): relations recorded in curated interaction databases

TUG1 interacts with FBXW7 (BioGRID) [PMID 35348966]; FSHR (BioGRID) [PMID 15196694]; HNRNPH1 (BioGRID) [PMID 26760575]; VIRMA (BioGRID) [PMID 29507755].